Phenotype: medial longitudinal catecholaminergic tract
Species: Danio rerio
Database: ZFIN single-gene phenotypes, by affected structure or process
Description: CNS white matter tract, major catecholaminergic tract that originates in the diencephalon, passes the locus coeruleus and projects through the hindbrain into the spinal cord.  Dopaminergic neurons of the posterior tuberculum and lateral hypothalamus provide the predominant contribution to descending mlct projections.
Identifier: ZFA:0005341
Synonyms: medial longitudinal CA tract; mlct
Parent terms: is a white matter
Aspect: zebrafish anatomy

Genes whose perturbation gives this phenotype (1):
- dld (deltaD): (increased size) dld<tr233/tr233> ZDB-PUB-101222-13
